Organism: Homo sapiens
Source: DisGeNET, all sources
Class: Disease or Syndrome

Score 0.3 or more (10):
- HPS4 (HPS4 biogenesis of lysosomal organelles complex 3 subunit 2)
- HPS3 (HPS3 biogenesis of lysosomal organelles complex 2 subunit 1)
- BLOC1S3 (biogenesis of lysosomal organelles complex 1 subunit 3)
- HPS5 (HPS5 biogenesis of lysosomal organelles complex 2 subunit 2)
- BLOC1S6 (biogenesis of lysosomal organelles complex 1 subunit 6)
- HPS6 (HPS6 biogenesis of lysosomal organelles complex 2 subunit 3)
- DTNBP1 (dystrobrevin binding protein 1)
- AP3D1 (adaptor related protein complex 3 subunit delta 1)
- HPS1 (HPS1 biogenesis of lysosomal organelles complex 3 subunit 1)
- AP3B1 (adaptor related protein complex 3 subunit beta 1)

Score 0.1 to 0.3 (10):
- RAB38 (RAB38, member RAS oncogene family)
- BLOC1S4 (biogenesis of lysosomal organelles complex 1 subunit 4)
- BLOC1S5 (biogenesis of lysosomal organelles complex 1 subunit 5)
- VPS33A (VPS33A core subunit of CORVET and HOPS complexes)
- RABGGTA (Rab geranylgeranyltransferase subunit alpha)
- SLC7A11 (solute carrier family 7 member 11)
- KXD1 (KxDL motif containing 1)
- CP (ceruloplasmin)
- TFF1 (trefoil factor 1)
- MARK4 (microtubule affinity regulating kinase 4)

Score below 0.1, mostly text-mined (50):
- FGL1 (fibrinogen like 1)
- CD63 (CD63 molecule)
- TYR (tyrosinase)
- TYRP1 (tyrosinase related protein 1)
- RAB32 (RAB32, member RAS oncogene family)
- CHI3L1 (chitinase 3 like 1)
- LGALS3 (galectin 3)
- OCA2 (OCA2 melanosomal transmembrane protein)
- RASGRF1 (Ras protein specific guanine nucleotide releasing factor 1)
- SOS1 (SOS Ras/Rac guanine nucleotide exchange factor 1)
- PI4K2A (phosphatidylinositol 4-kinase type 2 alpha)
- ACTB (actin beta)
- SLC25A20 (solute carrier family 25 member 20)
- CD1B (CD1b molecule)
- CHM (CHM Rab escort protein)
- LYST (lysosomal trafficking regulator)
- ELANE (elastase, neutrophil expressed)
- F2R (coagulation factor II thrombin receptor)
- GDI1 (GDP dissociation inhibitor 1)
- HLA-C (major histocompatibility complex, class I, C)
- P2RY1 (purinergic receptor P2Y1)
- P4HB (prolyl 4-hydroxylase subunit beta)
- PAWR (pro-apoptotic WT1 regulator)
- PAX6 (paired box 6)
- RMRP (RNA component of mitochondrial RNA processing endoribonuclease)
- SFTPC (surfactant protein C)
- PMEL (premelanosome protein)
- TNF (tumor necrosis factor)
- VWF (von Willebrand factor)
- TCAP (titin-cap)
- VAMP8 (vesicle associated membrane protein 8)
- HSPB3 (heat shock protein family B (small) member 3)
- F2RL3 (F2R like thrombin or trypsin receptor 3)
- ARHGEF2 (Rho/Rac guanine nucleotide exchange factor 2)
- RAB9A (RAB9A, member RAS oncogene family)
- RIMS2 (regulating synaptic membrane exocytosis 2)
- ABCC4 (ATP binding cassette subfamily C member 4 (PEL blood group))
- NXF1 (nuclear RNA export factor 1)
- VPS39 (VPS39 subunit of HOPS complex)
- PRDX5 (peroxiredoxin 5)
- BHLHE22 (basic helix-loop-helix family member e22)
- PADI1 (peptidyl arginine deiminase 1)
- FBXW7 (F-box and WD repeat domain containing 7)
- SLC2A4RG (SLC2A4 regulator)
- PDIA2 (protein disulfide isomerase family A member 2)
- FUZ (fuzzy planar cell polarity protein)
- MAP1LC3B (microtubule associated protein 1 light chain 3 beta)
- SLC35D3 (solute carrier family 35 member D3)
- PWAR4 (Prader Willi/Angelman region RNA 4)
- SFTPA1 (surfactant protein A1)

Disease: Hermanski-Pudlak Syndrome
UMLS: C0079504
